Relations of Homo sapiens HTN1 in curated interaction databases, through Pathway Commons

HTN1 interacts with CCNT1 (HPRD) [PMID 12832472]; GPR107 (BioGRID) [PMID 35271311]; HTN3 (BioGRID) [PMID 26544073]; MUC5B (BioGRID) [PMID 9109822]; MUC7 (IntAct) [PMID 16203048]; XPO1 (BioGRID) [PMID 22833565].